ODAD1 (Homo sapiens): relations recorded in curated interaction databases

ODAD1 interacts with ASPM (BioGRID) [PMID 33961781]; ATF7 (BioGRID) [PMID 33961781]; C1orf216 (IntAct/BioGRID) [PMID 25416956, 32296183]; CCDC22 (BioGRID) [PMID 33961781]; CCDC93 (BioGRID) [PMID 33961781]; CENPH (BioGRID) [PMID 33961781]; CEP55 (BioGRID) [PMID 33961781]; COG1 (BioGRID) [PMID 33961781]; COG5 (BioGRID) [PMID 33961781]; COG6 (BioGRID) [PMID 33961781]; COMMD1 (BioGRID) [PMID 33961781]; COMMD10 (BioGRID) [PMID 33961781]; COMMD2 (BioGRID) [PMID 33961781]; COMMD3 (BioGRID) [PMID 33961781]; COMMD4 (BioGRID) [PMID 33961781]; COMMD5 (BioGRID) [PMID 33961781]; COMMD6 (BioGRID) [PMID 33961781]; COMMD7 (BioGRID) [PMID 33961781]; COMMD8 (BioGRID) [PMID 33961781]; COMMD9 (BioGRID) [PMID 33961781]; CYTH3 (BioGRID) [PMID 33961781]; DENND10 (BioGRID) [PMID 33961781]; EIPR1 (BioGRID) [PMID 33961781]; ENTR1 (BioGRID) [PMID 33961781]; EXOC7 (BioGRID) [PMID 33961781].
ODAD1 interacts with HAUS1 (IntAct/BioGRID) [PMID 25416956, 33961781]; HGS (IntAct/BioGRID) [PMID 25416956, 26871637, 32296183, 33961781]; IFT74 (BioGRID) [PMID 33961781]; KLC1 (IntAct/BioGRID) [PMID 25416956]; LNX1 (IntAct/BioGRID) [PMID 25416956]; MED29 (BioGRID) [PMID 33961781]; MYO5C (BioGRID) [PMID 33961781]; MZT2A (BioGRID) [PMID 33961781]; MZT2B (BioGRID) [PMID 33961781]; ODAD3 (IntAct/BioGRID) [PMID 25416956]; ODF2 (BioGRID) [PMID 33961781]; PCNT (BioGRID) [PMID 33961781]; PDCD7 (BioGRID) [PMID 33961781]; PLEKHO1 (BioGRID) [PMID 33961781]; RGPD5 (BioGRID) [PMID 33961781]; RGPD6 (BioGRID) [PMID 33961781]; SDCCAG8 (BioGRID) [PMID 33961781]; SETDB1 (BioGRID) [PMID 33961781]; SNX1 (BioGRID) [PMID 33961781]; SNX5 (BioGRID) [PMID 33961781]; SPAG5 (BioGRID) [PMID 33961781]; SRGAP2 (BioGRID) [PMID 33961781]; TMEM192 (BioGRID) [PMID 33961781]; TPM3 (BioGRID) [PMID 25416956]; TRPM4 (BioGRID) [PMID 33961781].
ODAD1 interacts with TXLNA (BioGRID) [PMID 33961781]; TXLNG (BioGRID) [PMID 33961781]; TXN2 (IntAct/BioGRID) [PMID 25416956]; VEZT (BioGRID) [PMID 33961781]; VPS51 (BioGRID) [PMID 33961781]; VPS52 (BioGRID) [PMID 33961781].
ODAD1 is in a complex with CLXN (IntAct) [PMID 14681455, 25192045, 35006274]; ODAD2 (IntAct) [PMID 14681455, 25192045, 35006274]; ODAD3 (IntAct) [PMID 14681455, 25192045, 35006274]; ODAD4 (IntAct) [PMID 14681455, 25192045, 35006274].